Organism: Rattus norvegicus
Source: Rat Genome Database disease ontology annotations
Evidence codes: ISO sequence orthology; ISS sequence or structural similarity

Genes annotated directly (2):
- Tmem43 (transmembrane protein 43): ISO from CTD; ISO from OMIM; ISO from ClinVar PMID:16199547
- Rpsa (ribosomal protein SA): ISS from MouseDO

Disease: arrhythmogenic right ventricular dysplasia 5
An arrhythmogenic right ventricular dysplasia that has material basis in heterozygous mutation in the TMEM43 gene on chromosome 3p25.
Identifier: DOID:0110074
Synonyms: arrhythmogenic right ventricular cardiomyopathy 5; ARRHYTHMOGENIC RIGHT VENTRICULAR CARDIOMYOPATHY, TYPE 5; arrhythmogenic right ventricular dysplasia, type 5; ARVC5; ARVD5; familial arrhythmogenic right ventricular dysplasia 5
Parent terms: is a arrhythmogenic right ventricular cardiomyopathy; is a autosomal dominant disease
